GTF2B (general transcription factor IIB)
Homo sapiens, ChEA3 tissue library, retina

Content: genes co-expressed with the factor in samples of this tissue

Co-expressed genes (300):
ATP6V1G1, ASNSD1, THYN1, POLR2K, THAP12, EBAG9, RAMAC, ARL14EP, ORC3, PPP1R8, TAF7, SMIM20, EAPP, POT1, CWC15, NDUFS4, LAMTOR3, FIG4, METTL18, MED7, NPRL2, ZNF32, TMCO1, LYSET, BRF2,
NFU1, KANSL2, CHMP5, OCIAD1, HSF2, CETN3, MTX2, CLNS1A, ZBED8L, YAE1, YEATS4, TADA1, MED8, VTA1, RBMXL1, ZNF502, UNC50, CDC26, TMEM216, MATCAP2, MRPL50, RPA2, CCDC121, GOLGA7, TMEM128,
CGRRF1, ZNF189, THAP9, MMUT, POLR2G, ACTR6, ZNF10, COA5, ZNF12, ABHD13, CSTF2T, ANKRD49, PARL, ZNF879, PEX3, CRBN, ZNF322, IFT46, MORN2, ZHX1, DARS1, FAM114A2, NDUFAF4, ACP1, MED19,
ACADM, BCAS2, GPBP1, CHCHD7, AASDH, PLGRKT, COPS4, LZIC, IQCB1, PPP2R3C, IFT70B, ING3, ORMDL1, DNAJC19, CNOT7, ZSCAN26, PNRC2, HELQ, USPL1, PNPLA8, IFT57, ACTR10, ZBTB9, ANKMY2, RBIS,
FAM220A, RBM18, ZSCAN21, PJA2, NDUFC1, ATG4C, MRPS31, COQ10A, RBM22, CDKN2AIP, ELMOD2, KGD4, ANKRA2, KDM4D, SDHAF3, RPS13, LCA5, ZUP1, THAP1, RCHY1, NDUFS3, ZNF143, ZCCHC10, ZBED8, SS18L2,
ATPAF1, OSGEPL1, CAMLG, ZBTB6, GGPS1, CDC37L1, RPL7, RAB28, TRAM1L1, SYF2, TRAPPC13, IFT43, ANAPC13, AASDHPPT, RPL24, DYNC2LI1, BEND5, ZNF512, CNBP, ACAD8, ATAD1, RPL32, TMA7, PUS3, PRIMPOL,
RANBP6, MSANTD4, HMGN3, NARS2, ATP5F1C, MPC1, KBTBD3, POLR3GL, INTS12, TMEM69, ANKRD46, CDK20, RPL22, EIF2A, RPS27A, MED4, SLU7, DCLRE1A, PPP4R3B, MEAF6, METTL14, PIGF, COPZ1, TRMT10C, TSG101,
ZNF691, NUDT12, PRKRA, ZNF214, PAIP2, GKAP1, VPS45, ZNF22, EAF2, ARV1, UFSP2, RPS25, PRUNE1, ZNF436, MACO1, RP11-111K18.1, ZNF34, BMI1, TIGD2, PDIK1L, PFDN5, RMND5A, CCDC126, UQCRC2, DNAJC25,
ATP8A1, ZNF204P, POLR2B, EXD2, TOMM6, MAGEF1, NME5, NR1D2, TTC32, RNF139, KBTBD7, TMX2, C11orf58, FASTKD2, DCTN6, LZTFL1, KLC4, MKRN2, COX7A2, NKAPD1, ZFP37, COX7A2L, GIN1, WDR35, RNF146,
RNF5, EIF4A2, EIF2B5, SKP1, PMPCB, ATXN7L3B, CIRSR, UBE2V2, RPL37A, HACL1, FAM229B, FBXO21, TYW1B, RPL30, EPM2A, NDUFA5, MTFR1L, COX6C, LYSMD1, ZBTB26, FAM8A1, CAPN7, ABHD16A, MAGEH1, INTS10,
NT5C3A, ZNF510, MIOS, RP3-423B22.5, DPH3, RPS27, VDAC3, TYW1, ASTE1, WDCP, TMEM254, CCDC181, MIER3, UTP23, IFT88, CEP15, OSBPL11, SRSF8, ALKBH1, CFAP96, KLHDC2, EPB41L5, AGK, SVBP, CUTC,
RP13-585F24.1, RP11-163E9.2, SHLD3, UBXN10, AUH, POLR2C, ING4, AC125232.1, ZNF222, RP11-168A11.4, HINT2, FAM241B, ISCA1, ZNF138, COMMD2, ELP3, ADPRM, MBD4, RLF, MRPL47, FANCF, COPS8, RP4-756H11.5, KAT8, UBE2E1
